alpha helical protein insertion into mitochondrial outer membrane
Schizosaccharomyces pombe, Gene Ontology annotations

The import of alpha helical and tail-anchored proteins from the cytosol and their insertion into the mitochondrial outer membrane.

Identifier: GO:7770059
Parent terms: is a intracellular protein transport; is a protein insertion into mitochondrial outer membrane; is a protein localization to mitochondrion; is a protein localization to membrane; is a mitochondrial protein import pathway
Aspect: biological process
Evidence codes: IMP mutant phenotype; TAS traceable author statement

Genes annotated directly (3):
- mim2 (protein mim2): involved in, IMP PMID:33138913
- mim1 (MIM complex subunit Mim1): involved in, IMP PMID:33138913
- tom70 (TOM complex subunit Tom70): involved in, TAS PMID:21825074
